Organism: Rattus norvegicus
Source: Rat Genome Database disease ontology annotations
Evidence codes: ISO sequence orthology

Genes annotated directly (11):
- Cftr (CF transmembrane conductance regulator): ISO from ClinVar PMID:10798368
- Tcof1 (treacle ribosome biogenesis factor 1): ISO from ClinVar PMID:25741868
- Mmp1 (matrix metallopeptidase 1): ISO PMID:19191136
- Dnase1 (deoxyribonuclease 1): ISO from CTD PMID:28780505
- Plat (plasminogen activator, tissue type): ISO from CTD PMID:25331496
- Ptgfr (prostaglandin F receptor): ISO from CTD PMID:1219628
- Kif5b (kinesin family member 5B): ISO from ClinVar
- Il9 (interleukin 9): ISO PMID:14605067
- Il10 (interleukin 10): susceptibility, ISO PMID:17690329
- Gstp1 (glutathione S-transferase pi 1): severity, ISO PMID:10919500
- Tfpi (tissue factor pathway inhibitor): ISO from CTD PMID:23727623 | treatment, ISO PMID:23727623

Further genes annotated to more specific terms (6):
Slc12a2 Cdk13 mt-Nd5 Npy Ghrhr Ghrh

Disease: Airway Obstruction
Any hindrance to the passage of air into and out of the lungs.
Identifier: DOID:9005700
Synonyms: Airway Obstructions; Choking
Parent terms: is a respiratory failure
Child terms with annotated genes: Nasal Obstruction (1); Upper Airway Obstruction (5)
